proteasome assembly (GO:0043248)
Caenorhabditis elegans, WormEnrichr library GO Biological Process GeneRIF Predicted zscore

Set type: genes predicted for the term from their co-expression with genes already linked to it

Genes (200):
act-2, air-1, amx-1, ari-2, asd-1, atg-18, B0205.1, bath-41, bath-42, baz-2, blos-4, C02B10.4, C02F5.13, C05C10.5, C16E9.2, C41D11.9, C55B6.1, cam-1, cap-2, capg-2, ccm-3, ccr-4, cdk-1, cdl-1, ced-4,
ceh-58, cfim-1, chdp-1, chtl-1, cic-1, cks-1, clec-88, coh-1, cpna-3, cyb-1, cyb-2.1, cyb-2.2, cyb-3, cyy-1, D2024.5, daf-19, dhfr-1, dlc-1, dnj-23, dnj-5, dpff-1, dpy-30, dsbn-1, dscc-1, dvc-1,
DY3.8, EEED8.3, egl-26, ekl-5, ensa-1, F08F3.6, F09E5.11, F10E9.3, F12F6.1, F14H3.4, F14H3.5, F18A1.7, F25H2.4, F25H9.2, F26F4.5, F26G5.1, F30A10.3, F31B9.3, F32D1.7, F33D11.10, F36D4.5, F40G12.11, F46H5.4, F48A11.4, F48F7.6,
F52D10.2, F54D10.5, fath-1, fbxa-215, gdi-1, gei-4, glb-26, grdn-1, grp-1, hbl-1, hel-1, hrpa-1, hrpf-2, hsb-1, hst-6, htz-1, jhdm-1, jmjd-2, K05C4.7, K07F5.12, lag-1, let-70, let-92, lin-53, M01E5.3,
M01E5.4, magi-1, mbk-2, mcm-7, memb-1, mex-6, mig-32, miz-1, mob-4, mrg-1, mtm-3, mvb-12, nhr-12, nhr-181, nhr-20, nlr-1, noca-1, npp-18, orc-2, pabp-2, panl-3, pap-1, patr-1, pbs-2, pbs-7,
pcn-1, pdr-1, peli-1, pen-2, picc-1, pigc-1, pkn-1, plx-2, pmp-3, pos-1, pph-4.2, pph-6, pqn-51, psf-3, R04D3.2, R09E10.5, R09F10.3, ran-1, rbm-22, rbr-2, rnp-4, rpn-7, rsp-2, rsp-4, rsp-6,
rtfo-1, sam-4, saps-1, sax-3, set-19, ska-1, slrp-1, snap-1, snx-27, sor-1, spc-1, spn-4, sup-17, sur-6, swan-1, syd-2, syg-2, T01C3.2, T02E1.2, T04A8.8, T05B9.1, T09B9.1, T12G3.6, taf-10, tag-294,
tag-321, tba-1, tbp-1, tol-1, tost-1, tram-1, tsp-12, ubc-18, ubc-3, ubc-9, vps-29, W02D3.4, W05H9.2, W06D11.3, wdr-4, wdr-5.1, Y39B6A.10, Y4C6B.1, Y57G11C.33, Y75D11A.3, ZC53.1, zen-4, zer-1, ZK484.3, ZK829.9
